Organism: Homo sapiens
Source: Harmonizome dataset HMDB Metabolites of Enzymes
Set type: metabolite
Association: protein-metabolite associations by manual literature curation
Measurement: association by literature curation

Genes (7):
CYP3A5, ABCB1, HNMT, PLA2G6, PLA2G4A, CYP3A4, SLC22A2

Gene list: Quinacrine
Link: http://www.hmdb.ca/metabolites/HMDB15235
